# congenital myasthenic syndrome 5

Organism: Homo sapiens
Source: GenCC gene-disease validity submissions

Genes (3):
- COL13A1 (collagen type XIII alpha 1 chain): supportive (autosomal recessive, Orphanet) PMID:26626625
- COLQ (collagen like tail subunit of asymmetric acetylcholinesterase): strong (autosomal recessive, Genomics England PanelApp); strong (autosomal recessive, Labcorp Genetics (formerly Invitae)) PMID:18180250 PMID:22678886; supportive (autosomal recessive, Orphanet) PMID:20301347
- LAMB2 (laminin subunit beta 2): supportive (autosomal recessive, Orphanet) PMID:19251977 PMID:25792100

Identifier: MONDO:0011281
